Organism: Mus musculus
Source: miEAA, miRTarBase mature

microRNAs (3):
- mmu-miR-1843a-5p
- mmu-miR-5135
- mmu-miR-742-3p

microRNA set: Itpripl1
